Organism: Mus musculus
Source: Gene Ontology annotations
Aspect: biological process
Evidence codes: IDA direct assay; ISO sequence orthology; ISS sequence or structural similarity

Genes annotated directly (4):
- Fetub (fetuin beta): involved in, IDA PMID:23562279
- Stfa1 (stefin A1): acts upstream of or within, IDA PMID:16831429
- Stfa2 (stefin A2): acts upstream of or within, IDA PMID:16831429
- Timp1 (tissue inhibitor of metalloproteinase 1): involved in, ISS; ISO

Genes annotated directly: involved in, ISO (11):
- A2m (alpha-2-macroglobulin)
- Crb2 (crumbs family member 2)
- Gapdh (glyceraldehyde-3-phosphate dehydrogenase)
- Renbp (renin binding protein)
- Serpinb13 (serine (or cysteine) peptidase inhibitor, clade B (ovalbumin), member 13)
- Serpinb1a (serine (or cysteine) peptidase inhibitor, clade B, member 1a)
- Serpinb1b (serine (or cysteine) peptidase inhibitor, clade B, member 1b)
- Serpinb1c (serine (or cysteine) peptidase inhibitor, clade B, member 1c)
- Serpinb8 (serine (or cysteine) peptidase inhibitor, clade B, member 8)
- Serpine1 (serine (or cysteine) peptidase inhibitor, clade E, member 1)
- Spock3 (sparc/osteonectin, cwcv and kazal-like domains proteoglycan 3)

Further genes annotated to more specific terms (7):
Serpina1a Serpina1b Serpina1d Serpina1e Spink1 Spink2 Spink6

GO term: negative regulation of endopeptidase activity
Any process that decreases the frequency, rate or extent of endopeptidase activity, the endohydrolysis of peptide bonds within proteins.
Identifier: GO:0010951
Parent terms: is a negative regulation of peptidase activity; is a regulation of endopeptidase activity
Child terms with annotated genes: negative regulation of serine-type endopeptidase activity (7)
